# Cocaine-Related Disorders

Organism: Homo sapiens
Source: Rat Genome Database disease ontology annotations
Evidence codes: EXP inferred from experiment; IAGP association of genotype and phenotype; IDA direct assay; IEP expression pattern; ISO sequence orthology

Disorders related or resulting from use of cocaine.

Genes annotated directly (144):
- ABAT (4-aminobutyrate aminotransferase): treatment, ISO PMID:22128851
- AGO2 (argonaute RISC catalytic component 2): EXP from CTD PMID:20643829
- APOL2 (apolipoprotein L2): EXP from CTD PMID:17205118
- ARC (activity regulated cytoskeleton associated protein): EXP from CTD PMID:18311559
- ATP9B (ATPase phospholipid transporting 9B): EXP from CTD PMID:18438686
- AVP (arginine vasopressin): susceptibility, IAGP PMID:24766650
- BCHE (butyrylcholinesterase): EXP from CTD PMID:18292872
- BDNF (brain derived neurotrophic factor): EXP from CTD PMID:14973246 | severity, ISO PMID:23583595 | susceptibility, ISO PMID:23583595
- CALM1 (calmodulin 1): EXP from CTD PMID:17205118
- CALM2 (calmodulin 2): EXP from CTD PMID:17205118
- CAMK2A (calcium/calmodulin dependent protein kinase II alpha): EXP from CTD PMID:14725635
- CAMK2B (calcium/calmodulin dependent protein kinase II beta): EXP from CTD PMID:17205118
- CAMK4 (calcium/calmodulin dependent protein kinase IV): EXP from CTD PMID:19001277
- CARTPT (CART prepropeptide): EXP from CTD PMID:20886038
- CCKBR (cholecystokinin B receptor): EXP from CTD PMID:9922984
- CCSER1 (coiled-coil serine rich protein 1): EXP from CTD PMID:18438686
- CDK5 (cyclin dependent kinase 5): ISO PMID:11268215
- CES1 (carboxylesterase 1): EXP from CTD PMID:12679808
- CES2 (carboxylesterase 2): EXP from CTD PMID:19710369
- CFL1 (cofilin 1): ISO PMID:27018876
- CHRM5 (cholinergic receptor muscarinic 5): EXP from CTD PMID:13130510
- CNR1 (cannabinoid receptor 1): EXP from CTD PMID:16314880
- COBLL1 (cordon-bleu WH2 repeat protein like 1): ISO PMID:27506785
- COL21A1 (collagen type XXI alpha 1 chain): EXP from CTD PMID:18438686
- COMT (catechol-O-methyltransferase): EXP from CTD PMID:18704099
- CREB1 (cAMP responsive element binding protein 1): EXP from CTD PMID:11717377
- CRH (corticotropin releasing hormone): EXP from CTD PMID:10516337; ISO PMID:12782395
- CRHBP (corticotropin releasing hormone binding protein): EXP from CTD PMID:17437087 | susceptibility, IAGP PMID:24766650
- CRHR1 (corticotropin releasing hormone receptor 1): EXP from CTD PMID:19339610; ISO PMID:12576179
- CRHR2 (corticotropin releasing hormone receptor 2): EXP from CTD PMID:17437087
- DNAH8 (dynein axonemal heavy chain 8): EXP from CTD PMID:18438686
- DRD1 (dopamine receptor D1): EXP from CTD PMID:15295029
- DRD2 (dopamine receptor D2): EXP from CTD PMID:10900248; ISO PMID:18284941
- DRD3 (dopamine receptor D3): EXP from CTD PMID:10523822
- EGR1 (early growth response 1): EXP from CTD PMID:16157275 | treatment, ISO PMID:21309948; ISO PMID:25309368
- EHMT2 (euchromatic histone lysine methyltransferase 2): EXP from CTD PMID:20056891
- ESR2 (estrogen receptor 2): EXP from CTD PMID:17133264
- FDFT1 (farnesyl-diphosphate farnesyltransferase 1): EXP from CTD PMID:17205118
- FGF2 (fibroblast growth factor 2): EXP from CTD PMID:19014962
- FOS (Fos proto-oncogene, AP-1 transcription factor subunit): EXP from CTD PMID:17276011; ISO PMID:14741756
- FOSB (FosB proto-oncogene, AP-1 transcription factor subunit): EXP from CTD PMID:12657709
- FRYL (FRY like transcription coactivator): ISO PMID:27506785
- FYN (FYN proto-oncogene, Src family tyrosine kinase): ameliorates, ISO PMID:35185557
- GABBR1 (gamma-aminobutyric acid type B receptor subunit 1): EXP from CTD PMID:22253714
- GABRA2 (gamma-aminobutyric acid type A receptor subunit alpha2): EXP from CTD PMID:19833324
- GABRG2 (gamma-aminobutyric acid type A receptor subunit gamma2): EXP from CTD PMID:22253714
- GAD1 (glutamate decarboxylase 1): EXP from CTD PMID:22253714
- GAD2 (glutamate decarboxylase 2): EXP from CTD PMID:22253714
- GALR1 (galanin receptor 1): susceptibility, IAGP PMID:24766650
- GCC1 (GRIP and coiled-coil domain containing 1): EXP from CTD PMID:17205118
- GDNF (glial cell derived neurotrophic factor): EXP from CTD PMID:14622243
- GHRL (ghrelin and obestatin prepropeptide): EXP from CTD PMID:17407494
- GPHN (gephyrin): EXP from CTD PMID:22253714
- GPSM1 (G protein signaling modulator 1): EXP from CTD PMID:15091342
- GRIA1 (glutamate ionotropic receptor AMPA type subunit 1): EXP from CTD PMID:14684464
- GRIA2 (glutamate ionotropic receptor AMPA type subunit 2): EXP from CTD PMID:18945913
- GRIN1 (glutamate ionotropic receptor NMDA type subunit 1): EXP from CTD PMID:16014726
- GRK2 (G protein-coupled receptor kinase 2): IEP PMID:23727505
- GRK3 (G protein-coupled receptor kinase 3): IEP PMID:23727505
- GRK5 (G protein-coupled receptor kinase 5): IEP PMID:23727505
- GRM2 (glutamate metabotropic receptor 2): ISO PMID:28700935
- GRM5 (glutamate metabotropic receptor 5): EXP from CTD PMID:20826661
- HCRT (hypocretin neuropeptide precursor): EXP from CTD PMID:16357203
- HCRTR1 (hypocretin receptor 1): EXP from CTD PMID:16357203
- HDAC4 (histone deacetylase 4): EXP from CTD PMID:17988634
- HDAC5 (histone deacetylase 5): EXP from CTD PMID:17988634
- HOMER1 (homer scaffold protein 1): EXP from CTD PMID:16160706
- HOMER2 (homer scaffold protein 2): EXP from CTD PMID:15545022
- HTR1A (5-hydroxytryptamine receptor 1A): EXP from CTD PMID:11853856
- HTR1B (5-hydroxytryptamine receptor 1B): EXP from CTD PMID:17509084
- HTR2A (5-hydroxytryptamine receptor 2A): EXP from CTD PMID:11259563; IAGP from ClinVar
- HTR3B (5-hydroxytryptamine receptor 3B): susceptibility, IAGP PMID:20838391
- ICE2 (interactor of little elongation complex ELL subunit 2): EXP from CTD PMID:18438686
- ILK (integrin linked kinase): EXP from CTD PMID:18702665
- JUND (JunD proto-oncogene, AP-1 transcription factor subunit): EXP from CTD PMID:17898221
- KLHL5 (kelch like family member 5): EXP from CTD PMID:18438686
- LHB (luteinizing hormone subunit beta): EXP from CTD PMID:12893845
- LRRC7 (leucine rich repeat containing 7): EXP from CTD PMID:18438686
- MANEA (mannosidase endo-alpha): EXP from CTD PMID:18438686
- MAPK1 (mitogen-activated protein kinase 1): EXP from CTD PMID:16407894
- MAPK3 (mitogen-activated protein kinase 3): EXP from CTD PMID:20692647
- MECP2 (methyl-CpG binding protein 2): EXP from CTD PMID:20711185 | treatment, ISO PMID:20711185
- MIR130A (microRNA 130a): EXP from CTD PMID:20643829
- MIR136 (microRNA 136): EXP from CTD PMID:20643829
- MIR137 (microRNA 137): EXP from CTD PMID:20643829
- MIR138-1 (microRNA 138-1): EXP from CTD PMID:20643829
- MIR148B (microRNA 148b): EXP from CTD PMID:20643829
- MIR154 (microRNA 154): EXP from CTD PMID:20643829
- MIR181A1 (microRNA 181a-1): EXP from CTD PMID:20643829
- MIR186 (microRNA 186): EXP from CTD PMID:20643829
- MIR212 (microRNA 212): EXP from CTD PMID:20613834
- MIR301B (microRNA 301b): EXP from CTD PMID:20643829
- MIR324 (microRNA 324): EXP from CTD PMID:20643829
- MIR337 (microRNA 337): EXP from CTD PMID:20643829
- MIR369 (microRNA 369): EXP from CTD PMID:20643829
- MIR376A1 (microRNA 376a-1): ISO from CTD PMID:20643829
- MIR376C (microRNA 376c): EXP from CTD PMID:20643829
- MIR380 (microRNA 380): EXP from CTD PMID:20643829
- MIR384 (microRNA 384): EXP from CTD PMID:20643829
- MIR488 (microRNA 488): EXP from CTD PMID:20643829
- MIR502 (microRNA 502): ISO from CTD PMID:20643829
- MIR544A (microRNA 544a): ISO from CTD PMID:20643829
- MIR665 (microRNA 665): EXP from CTD PMID:20643829
- MXD1 (MAX dimerization protein 1): ameliorates, ISO PMID:27506785
- NGF (nerve growth factor): EXP from CTD PMID:17715210
- NPS (neuropeptide S): EXP from CTD PMID:19339610
- NPSR1 (neuropeptide S receptor 1): treatment, ISO PMID:22982682
- NPY (neuropeptide Y): EXP from CTD PMID:19063928
- NPY2R (neuropeptide Y receptor Y2): EXP from CTD PMID:18828811
- NR3C1 (nuclear receptor subfamily 3 group C member 1): EXP from CTD PMID:12805318
- NR3C2 (nuclear receptor subfamily 3 group C member 2): susceptibility, IAGP PMID:24766650
- NTRK2 (neurotrophic receptor tyrosine kinase 2): EXP from CTD PMID:20826313
- OPRK1 (opioid receptor kappa 1): EXP from CTD PMID:18575850
- OPRM1 (opioid receptor mu 1): EXP from CTD PMID:12815747
- PDYN (prodynorphin): EXP from CTD PMID:16184603; IAGP PMID:11992566; ISO PMID:24816773; 1 more
- POMC (proopiomelanocortin): EXP from CTD PMID:11750770
- PRL (prolactin): EXP from CTD PMID:15064918
- PRMT1 (protein arginine methyltransferase 1): ISO PMID:27506785
- PRMT2 (protein arginine methyltransferase 2): ISO PMID:27506785
- PRMT5 (protein arginine methyltransferase 5): ISO PMID:27506785
- PRMT6 (protein arginine methyltransferase 6): EXP from CTD PMID:27506785 | treatment, ISO PMID:27506785
- PRMT8 (protein arginine methyltransferase 8): ISO PMID:27506785
- PRMT9 (protein arginine methyltransferase 9): ISO PMID:27506785
- RHOA (ras homolog family member A): EXP from CTD PMID:30158054
- RPS6KA5 (ribosomal protein S6 kinase A5): EXP from CTD PMID:16339038
- RUNX2 (RUNX family transcription factor 2): EXP from CTD PMID:30158054
- SCARB1 (scavenger receptor class B member 1): EXP from CTD PMID:17205118
- SIGMAR1 (sigma receptor chaperone 1): EXP from CTD PMID:12736327
- SLC1A2 (solute carrier family 1 member 2): EXP from CTD PMID:19625514
- SLC6A3 (solute carrier family 6 member 3): EXP from CTD PMID:11320258
- SLC6A4 (solute carrier family 6 member 4): EXP from CTD PMID:11320258 | susceptibility, IDA PMID:20838391
- SMAD1 (SMAD family member 1): EXP from CTD PMID:30158054
- SMAD3 (SMAD family member 3): EXP from CTD PMID:27422367
- SMAD5 (SMAD family member 5): EXP from CTD PMID:30158054
- SMARCA4 (SWI/SNF related BAF chromatin remodeling complex subunit ATPase 4): EXP from CTD PMID:27422367
- SMURF1 (SMAD specific E3 ubiquitin protein ligase 1): EXP from CTD PMID:30158054
- SNCA (synuclein alpha): EXP from CTD PMID:18055133; IEP PMID:12684441
- SNCG (synuclein gamma): ISO PMID:20579003
- SRCIN1 (SRC kinase signaling inhibitor 1): EXP from CTD PMID:27506785
- SYT13 (synaptotagmin 13): EXP from CTD PMID:18438686
- TACR3 (tachykinin receptor 3): EXP from CTD PMID:18422838
- TENM3 (teneurin transmembrane protein 3): EXP from CTD PMID:18438686
- TYK2 (tyrosine kinase 2): EXP from CTD PMID:18438686
- USP46 (ubiquitin specific peptidase 46): ISO PMID:27506785

Further genes annotated to more specific terms (39):
- ACVR2A (activin A receptor type 2A)
- ANKK1 (ankyrin repeat and kinase domain containing 1)
- BMAL1 (basic helix-loop-helix ARNT like 1)
- CCL5 (C-C motif chemokine ligand 5)
- CD40LG (CD40 ligand)
- CHRNA3 (cholinergic receptor nicotinic alpha 3 subunit)
- CHRNA5 (cholinergic receptor nicotinic alpha 5 subunit)
- CHRNA6 (cholinergic receptor nicotinic alpha 6 subunit)
- CHRNB3 (cholinergic receptor nicotinic beta 3 subunit)
- CHRNB4 (cholinergic receptor nicotinic beta 4 subunit)
- CLOCK (clock circadian regulator)
- CNR2 (cannabinoid receptor 2)
- CRY1 (cryptochrome circadian regulator 1)
- DAGLA (diacylglycerol lipase alpha)
- FAAH (fatty acid amide hydrolase)
- FKBP5 (FKBP prolyl isomerase 5)
- GABRD (gamma-aminobutyric acid type A receptor subunit delta)
- GRIN2B (glutamate ionotropic receptor NMDA type subunit 2B)
- GSTP1 (glutathione S-transferase pi 1)
- HTR2C (5-hydroxytryptamine receptor 2C)
- HTR3A (5-hydroxytryptamine receptor 3A)
- MB (myoglobin)
- MGLL (monoglyceride lipase)
- NAPEPLD (N-acyl phosphatidylethanolamine phospholipase D)
- NPAS2 (neuronal PAS domain protein 2)
- NPY1R (neuropeptide Y receptor Y1)
- NSF (N-ethylmaleimide sensitive factor, vesicle fusing ATPase)
- OPRD1 (opioid receptor delta 1)
- OPRL1 (opioid related nociceptin receptor 1)
- PER1 (period circadian regulator 1)
- PER2 (period circadian regulator 2)
- PNOC (prepronociceptin)
- PPBP (pro-platelet basic protein)
- RABEP2 (rabaptin, RAB GTPase binding effector protein 2)
- SIRT1 (sirtuin 1)
- SIRT2 (sirtuin 2)
- TLR2 (toll like receptor 2)
- TPH2 (tryptophan hydroxylase 2)
- TRPV1 (transient receptor potential cation channel subfamily V member 1)

Identifier: DOID:9005632
Synonyms: cocaine-related disorder
Parent terms: is a substance-related disorder
Child terms with annotated genes: cocaine abuse (39); cocaine dependence (68)
